Organism: Canis lupus familiaris
Source: Gene Ontology annotations
Aspect: biological process
Evidence codes: IBA biological aspect of ancestor; IEA electronic annotation

Genes annotated directly (3):
- KRT25 (keratin 25): involved in, IBA; IEA
- KRT27 (keratin 27): involved in, IBA; IEA
- KRT28 (keratin 28): involved in, IBA; IEA

Genes annotated directly: involved in, IEA (6):
BCL2 DLX3 PLA2G10 RHBDF2 TGFB2 WNT10A

GO term: hair follicle morphogenesis
The process in which the anatomical structures of the hair follicle are generated and organized.
Identifier: GO:0031069
Parent terms: is a anatomical structure morphogenesis; is a hair cycle process; part of hair follicle development; part of epidermis morphogenesis
